# clathrin coat

Organism: Homo sapiens
Source: Harmonizome dataset COMPARTMENTS Text-mining Protein Localization Evidence Scores
Set type: cellular component
Association: protein-cellular component associations from automated text-mining of biomedical literature
Measurement: association by text-mining

A membrane coat found on coated pits and some coated vesicles; consists of polymerized clathrin triskelions, each comprising three clathrin heavy chains and three clathrin light chains, linked to the membrane via one of the AP adaptor complexes. (Gene Ontology, GO_0030118)

Genes (451):
SNAP91, EPS15, DNAJC6, TF, CLTC, MYO1G, AP2M1, AP1M2, HSPA8, AKAP13, CLINT1, AP2B1, ARHGAP45, CAV1, HIP1, HIP1R, AMPH, EPN1, PICALM, ARF6, DAB2, HAS1, ARRB2, ARRB1, TFRC,
DNM2, EEA1, GAK, SYNJ1, ARF1, KRT38, HLA-A, DNM1, M6PR, CLTB, SNX9, AAK1, FCHO1, CDKN2A, SH3GL2, STON2, CLTA, SYNRG, AFTPH, TACC3, AP2S1, ALK, DNAH8, AP1M1, HERC1,
TGOLN2, LDLR, GGA1, GSTM1, NECAP1, MLLT10, LRP2, EGFR, TOM1, FLOT1, KRT37, SRC, HSPA4, OCRL, FCHO2, IGF2R, ADRB2, ITSN2, LAMP1, KRT36, BIN1, RABEP1, CTTN, FGF19, SCYL2,
TOM1L1, AP2A1, HGS, CDC42, TFAP2A, LDLRAP1, CBL, TSG101, HTT, EPN3, TNK2, SAR1A, ARF3, GGA2, CKAP5, RAP2B, GRB2, RAB1B, CCDC83, SMAP2, FIG4, INPP5B, ADORA3, SYT1, EPS15L1,
BAIAP2L2, ARHGAP23, PACS1, HLA-C, CALY, MYO6, NSF, DNM3, ACAP1, RAB22A, ARHGAP20, FLOT2, AP1S2, SORT1, GPR19, AP1G1, STX6, ARHGAP25, ARHGAP12, AP1B1, ARHGAP19, PGRMC1, SPTLC3, UGT2B17, BRD8,
PAK1, SNX30, CALM3, CALM2, CALM1, GRK2, SFTA2, EHD1, VPS35, CD4, CD63, BATF2, MIR217, CSN1S1, ALB, INS, RAC1, SYK, ARHGAP22, SUPT20H, LAMP2, ST8SIA2, TOM1L2, ARHGAP9, ARR3,
RAC3, STAM, ZBTB3, CAV2, PIP5K1C, CLTCL1, RNF216, EPN2, ATP6AP1, DENND1A, CMTM7, DGCR2, SRGAP1, VTI1B, PIGR, SYP, CTSD, ARHGAP6, PIP4K2A, RFTN1, ARHGAP26, MGAM, GMIP, BST2, SNX21,
ITSN1, TOLLIP, PKN1, CD209, A2M, CORO7, WASF1, ANXA2, AKT1, GSTA2, RCAN1, LRP6, CLVS1, FURIN, PCMT1, DNAJC13, PACSIN1, UBASH3A, NAV2, HERC3, GSTA3, GSTA4, CHN1, GSTA1, ST8SIA5,
ARHGAP27, STON1, ABCA7, PRNP, BDP1, GGA3, PI4K2A, AP2A2, AP1S1, RAB12, SRGAP3, RAB8A, PACSIN3, PTAFR, AQP2, ATP11A, ARHGAP15, ARHGAP24, CAVIN3, ARHGAP17, HBA1, LMBR1, IGLV1-50, CD55, CYTH3,
ARHGAP5, DNM1L, HBA2, ARHGAP1, HLA-B, APPL1, RHOU, RAB11FIP4, RAC2, DHX9, ANXA7, STAM2, ARC, EXOC3, NEDD4, CD2AP, DENND3, PI3, APPBP2, ERVW-1, AMPD2, SGIP1, TBX1, VPS39, TPM3,
GPR107, COPB2, SAG, DMKN, ARHGAP4, SMPD1, PEAR1, HPS4, CAV3, SCD, PRB3, IQSEC1, PACSIN2, ARFGEF1, HAL, CAVIN1, MYLIP, CSNK2B, DENND1C, UTY, CHRM1, TBC1D5, EZR, PIK3R1, RAB5A,
FN1, HOXA5, GIT1, PIK3R2, TSPAN7, GPR135, SHOC2, ALPG, ALPL, ALPP, SNX5, GALR2, INSR, VAMP2, IL2RA, IGF1R, STAB2, MAFG, AP3D1, TJP1, NPC1L1, FTL, FTH1, PCSK9, SH3BP4,
WAS, EHD2, PMM1, CCR5, RAB38, SPG11, CST3, SYS1, NOTCH1, COPZ2, CDH1, ACKR5, SNX1, ARHGAP10, RAB34, GALR1, DENND5A, MIR214, MIDN, ABCB11, CXADR, SLC2A8, CD59, BCR, DHX36,
ADCYAP1R1, RAB32, STARD8, PRCC, CHN2, CSNK2A1, RAB3A, CLDN7, SLC2A12, AP1G2, SLC9B2, GAPDH, USP8, ZFYVE16, RAB35, EHBP1, CD207, CERS2, TRAC, ARF4, SNX15, C1GALT1, GABARAP, MAP4, CD79A,
DCTN4, DOT1L, OCLN, TFE3, WNT3A, OSGEP, SNX18, F11R, TXNDC17, KMT2A, ARF5, ICAM1, VCL, VAMP4, PIK3C2A, ARHGAP21, C19orf48P, LY9, DDX56, GLB1, PDCD6IP, SPAM1, PDGFB, RD3, SLC6A4,
HPCA, HYAL1, SOS1, DDX1, NTSR1, CDK20, DVL2, PCLO, NEUROG1, RTN1, TFIP11, CSTA, ST8SIA6, RACGAP1, NTS, KRT32, SCNN1G, KRT35, CD80, KIF13A, ARHGAP18, SIGLEC7, AP1AR, ADORA2B, MAFF,
GCM2, ST8SIA4, ULBP2, KRT75, BOLL, BCL2A1, MAF, KRT31, CTSH, PPAN, GLA, TECR, DRD3, GADD45A, GSAP, DRD4, HLA-DQB1, CYP1A2, MAFB, GP2, NT5C1A, KCNJ4, RPS13, ITGA2, CABIN1,
SPINT1, IL4R, CD19, CTSB, PER3, IL2, SH2D1A, PCSK6, MSMB, HCFC1, KRT83, NDN, HLA-DRB1, CAT, HPD, CTSL, DDIT3, GCDH, TARP, FYB1, PER2, SLPI, IGHV3-30, C4A, SORL1,
KCNJ3
